Organism: Homo sapiens
Source: Orphanet rare diseases and associated genes

Associated genes (5):
- MYH3 (myosin heavy chain 3): disease-causing germline mutation(s), PMID:23401156 PMID:16642020
- NALCN (sodium leak channel, non-selective): disease-causing germline mutation(s), PMID:25683120
- TNNI2 (troponin I2, fast skeletal type): disease-causing germline mutation(s), PMID:23401156
- TNNT3 (troponin T3, fast skeletal type): disease-causing germline mutation(s), PMID:23401156
- TPM2 (tropomyosin 2): disease-causing germline mutation(s), PMID:23401156

Disease: Sheldon-Hall syndrome
A form of distal arthrogryposis characterized by multiple congenital non-progressive contractures of the distal joints of the limbs, in the absence of a primary neurological and/or muscle disease, and distinctive facial features, such as a triangular face shape, downslanting palpebral fissures, small mouth and high arched palate.
Identifier: ORPHA:1147
Parent terms: is a Distal arthrogryposis; is a Neurological muscular channelopathy due to a genetic sodium channel defect
